male gamete generation
Arabidopsis thaliana, Gene Ontology annotations

Generation of the male gamete; specialised haploid cells produced by meiosis and along with a female gamete takes part in sexual reproduction.

Identifier: GO:0048232
Parent terms: is a gamete generation
Child terms with annotated genes: male meiotic nuclear division (28); pollen sperm cell differentiation (36); generative cell mitosis (3)
Aspect: biological process
Evidence codes: IEA electronic annotation; IGI genetic interaction; IMP mutant phenotype

Genes annotated directly (4):
- ERMO2 (Sec23/Sec24 protein transport family protein): acts upstream of or within, IMP PMID:25315606
- RPA1A (replication protein A 1A): acts upstream of or within, IMP PMID:19153602
- RPT2a (regulatory particle AAA-ATPase 2A): acts upstream of or within, IGI with RPT2b PMID:21784786 | involved in, IEA
- RPT2b (AAA-type ATPase family protein): acts upstream of or within, IGI with RPT2a PMID:21784786 | involved in, IEA

Further genes annotated to more specific terms (64):
- AT2G33400 (FK506-binding nuclear-like protein)
- KINESIN-12B (phragmoplast-associated kinesin-related protein)
- MYB101 (myb domain protein 101)
- QRT2 (Pectin lyase-like superfamily protein)
- DAF1 (F-box family protein)
- AT5G44040 (eisosome SEG2-like protein)
- DAZ3 (zinc finger (C2H2 type) family protein)
- DAU2 (transmembrane protein, putative (DUF679))
- AT3G20150 (Kinesin motor family protein)
- CER3 (Fatty acid hydroxylase superfamily)
- DAN1 (Alba DNA/RNA-binding protein)
- TIP5;1 (tonoplast intrinsic protein 5;1)
- HAP2 (hapless 2)
- AT2G30820 (aspartyl/glutamyl-tRNA(Asn/Gln) amidotransferase subunit)
- A7 (Bifunctional inhibitor/lipid-transfer protein/seed storage 2S albumin superfamily protein)
- IMPA-8 (importin alpha isoform 8)
- JASON (aspartyl/glutamyl-tRNA(Asn/Gln) amidotransferase subunit)
- RAD51C (RAS associated with diabetes protein 51C)
- DAU1 (TRM32-like protein (DUF3741))
- AT2G01990 (XRI1-like protein)
- OPT8 (oligopeptide transporter 8)
- AT1G60460 (uncharacterized protein)
- MKK6 (MAP kinase kinase 6)
- DUO1 (myb-like HTH transcriptional regulator family protein)
- DAW1 (Transducin/WD40 repeat-like superfamily protein)
- SKP1 (S phase kinase-associated protein 1)
- LRL2 (LJRHL1-like 2)
- DAA1 (P-loop containing nucleoside triphosphate hydrolases superfamily protein)
- ARP4 (actin-related protein 4)
- AT4G19130 (Replication factor-A protein 1-like protein)
- AT1G04030 (eisosome protein)
- MS5 (Tetratricopeptide repeat (TPR)-like superfamily protein)
- CYCA1;2 (CYCLIN A1;2)
- MPS1 (multipolar spindle 1)
- MYB97 (myb domain protein 97)
- MGH3 (male-gamete-specific histone H3)
- MAPKKK20 (mitogen-activated protein kinase kinase kinase 20)
- PCR11 (PLANT CADMIUM RESISTANCE 11)
- MYB120 (myb domain protein 120)
- AT1G12790 (DNA ligase-like protein)
- MPK4 (MAP kinase 4)
- RPA70C (Replication factor-A protein 1-like protein)
- GEX2 (gamete expressed 2)
- TES (ATP binding microtubule motor family protein)
- MYB81 (myb domain protein 81)
- MYB33 (myb domain protein 33)
- GPAT1 (glycerol-3-phosphate acyltransferase 1)
- MCM8 (minichromosome maintenance 8)
- ATK1 (kinesin 1)
- FU (kinase family with ARM repeat domain-containing protein)
- DAZ2 (C2H2-like zinc finger protein)
- COPT1 (copper transporter 1)
- LRL1 (LJRHL1-like 1)
- FBL17 (RNI-like superfamily protein)
- XRI1 (x-ray induced transcript 1)
- AT2G46040 (ARID/BRIGHT AND ELM2 DNA-binding domain-containing protein)
- AT1G64625 (Serine/threonine-protein kinase WNK (With No Lysine)-like protein)
- AtSPO22 (Tetratricopeptide repeat (TPR)-like superfamily protein)
- BCP1 (homolog of Brassica campestris pollen protein 1)
- MYB65 (myb domain protein 65)
- MMD1 (RING/FYVE/PHD zinc finger superfamily protein)
- GSL10 (glucan synthase-like 10)
- DAZ1 (C2H2-like zinc finger protein)
- PAKRP1 (phragmoplast-associated kinesin-related protein 1)
